# WNT11

Organism: Homo sapiens
Source: Harmonizome dataset Pathway Commons Protein-Protein Interactions
Set type: interacting protein
Association: protein-protein associations from low-throughput or high-throughput protein-protein interaction data
Measurement: association by data aggregation

wingless-type MMTV integration site family, member 11. The WNT gene family consists of structurally related genes which encode secreted signaling proteins. These proteins have been implicated in oncogenesis and in several developmental processes, including regulation of cell fate and patterning during embryogenesis. This gene is a member of the WNT gene family. It encodes a protein which shows 97%, 85%, and 63% amino acid identity with mouse, chicken, and Xenopus Wnt11 protein, respectively. This gene may play roles in the development of skeleton, kidney and lung, and is considered to be a plausible candidate gene for High Bone Mass Syndrome. [provided by RefSeq, Jul 2008] (NCBI Entrez Gene Database, 7481)

Genes (36):
DVL1, DVL2, CTNNB1, FRZB, GNB4, SFRP5, GNG8, GNAQ, SFRP4, GNA11, GNG10, ARRB2, DVL3, GNB3, TMED5, GNG2, GNG4, PORCN, WIF1, ARRB1, GNG3, GNA15, ARR3, GNG5, UBC,
GNA14, SFRP2, GNG7, CER1, DACT1, GNB2, SFRP1, SAG, GNB1, GNG12, GNG13

Link: http://www.ncbi.nlm.nih.gov/gene/7481
